Organism: Caenorhabditis elegans
Source: WormEnrichr library GO Biological Process 2018
Set type: genes annotated to a Gene Ontology biological process

Genes (10):
ceh-20 fozi-1 hlh-1 let-381 lin-12 lin-39 mab-5 sem-2 sma-9 sys-1

Set: positive regulation of mesodermal cell differentiation (GO:1905772)
